INCENP (Homo sapiens): relations recorded in curated interaction databases

INCENP interacts with ANLN (BioGRID) [PMID 31586073]; APEX1 (BioGRID) [PMID 34079125]; ARL16 (BioGRID) [PMID 35844135]; ASF1A (BioGRID) [PMID 34079125]; AURKA (IntAct/DIP/BioGRID) [PMID 11050385, 18773538, 19357306, 32989298]; AURKB (IntAct/DIP/BioGRID/HPRD) [PMID 11050385, 12925766, 15249581, 15316025, 16239925, 16571674 and 20 more]; AURKC (IntAct/BioGRID/HPRD) [PMID 15316025, 26186194, 27332895, 28514442, 32707033, 33961781 and 1 more]; BIRC3 (BioGRID) [PMID 30948266]; BIRC5 (BIND/IntAct/DIP/BioGRID/HPRD) [PMID 11516652, 12925766, 16239925, 16571674, 17099693, 17956729 and 8 more]; BRD4 (BioGRID) [PMID 32416067]; C1QBP (BioGRID) [PMID 32877691]; CBX1 (IntAct/BioGRID) [PMID 21346195, 26496610]; CBX3 (IntAct/BioGRID) [PMID 21346195, 34079125]; CBX5 (BIND/IntAct/BioGRID) [PMID 9864353, 11516652, 20562864, 21346195]; CDCA8 (IntAct/DIP/BioGRID/HPRD) [PMID 15249581, 16239925, 16571674, 17099693, 17956729, 18946085 and 3 more]; CDK1 (IntAct) [PMID 17681274]; CENPA (BioGRID/HPRD) [PMID 17099693, 34079125]; CENPC (IntAct) [PMID 20562864]; CHMP4B (BioGRID) [PMID 31586073]; CHMP4C (BioGRID) [PMID 31586073]; CIT (BioGRID) [PMID 31586073]; ECT2 (BioGRID) [PMID 31586073]; EGFR (BioGRID) [PMID 28065597]; EIF2B5 (BioGRID) [PMID 33961781]; EVI5 (BioGRID) [PMID 16764853].
INCENP interacts with EWSR1 (BioGRID) [PMID 24999758]; FLOT1 (BioGRID) [PMID 20430883]; H2AZ1 (BioGRID/HPRD) [PMID 12660166]; H2BC10 (IntAct/BioGRID) [PMID 25281560, 34079125]; H2BC21 (IntAct/BioGRID) [PMID 30021884, 35271311]; H2BC4 (IntAct/BioGRID) [PMID 25281560, 34079125]; H2BC5 (IntAct/BioGRID) [PMID 30021884]; H2BC6 (IntAct/BioGRID) [PMID 25281560, 34079125]; H2BC7 (IntAct/BioGRID) [PMID 25281560, 34079125]; H2BC8 (IntAct/BioGRID) [PMID 25281560, 34079125]; H3-3A (BioGRID) [PMID 36089195]; H3-3B (BioGRID) [PMID 36089195]; H3C1 (IntAct/BioGRID) [PMID 25281560, 34079125, 36089195]; H3C10 (IntAct/BioGRID) [PMID 25281560, 34079125, 36089195]; H3C11 (IntAct/BioGRID) [PMID 25281560, 34079125, 36089195]; H3C12 (IntAct/BioGRID) [PMID 25281560, 34079125, 36089195]; H3C13 (BioGRID) [PMID 20929775]; H3C14 (BioGRID) [PMID 20929775]; H3C15 (BioGRID) [PMID 20929775]; H3C2 (IntAct/BioGRID) [PMID 25281560, 34079125, 36089195]; H3C3 (IntAct/BioGRID) [PMID 25281560, 34079125, 36089195]; H3C4 (IntAct/BioGRID) [PMID 25281560, 34079125, 36089195]; H3C6 (IntAct/BioGRID) [PMID 25281560, 34079125, 36089195]; H3C7 (IntAct/BioGRID) [PMID 25281560, 34079125, 36089195]; H3C8 (IntAct/BioGRID) [PMID 25281560, 34079125, 36089195].
INCENP interacts with HBP1 (BioGRID) [PMID 29911972]; HECTD4 (IntAct/BioGRID) [PMID 30021884]; HECW2 (BioGRID) [PMID 24163370]; HMGN5 (BioGRID) [PMID 35271311]; HNF4A (BIND) [PMID 14988562]; IFI16 (BioGRID) [PMID 25693804]; JUN (IntAct) [PMID 25609649]; KIF14 (BioGRID) [PMID 31586073]; KIF20A (BioGRID) [PMID 31586073]; KIF23 (BioGRID) [PMID 31586073]; LMNA (BioGRID) [PMID 34079125]; LYN (BioGRID) [PMID 34079125]; MYC (BioGRID) [PMID 29467282, 36424410]; NUAK1 (BioGRID) [PMID 36736316]; PARP1 (BioGRID) [PMID 34079125]; PDPK1 (BioGRID) [PMID 36736316]; PHF8 (IntAct/BioGRID) [PMID 26496610]; PIN1 (BioGRID) [PMID 18062707]; PLEKHA4 (BioGRID) [PMID 31091453]; PLK1 (IntAct) [PMID 21051298]; POGZ (IntAct) [PMID 20562864]; POLR1G (BioGRID) [PMID 34079125]; PRC1 (BioGRID) [PMID 31586073]; PRKAA1 (BioGRID) [PMID 35271311]; RBBP5 (BioGRID) [PMID 37689310].
INCENP interacts with S100P (BioGRID) [PMID 33961781]; SGO1 (BioGRID) [PMID 17322402]; SIRT7 (BioGRID) [PMID 22586326]; SLFN11 (BioGRID) [PMID 33536335]; SLX9 (BioGRID) [PMID 34780483]; TERF2IP (BioGRID) [PMID 34079125]; TIPARP (BioGRID) [PMID 35439318]; TOLLIP (BioGRID) [PMID 33545068]; TP53 (BioGRID) [PMID 32807901]; TRIM25 (BioGRID) [PMID 29117863]; TRIM67 (BioGRID) [PMID 36215168]; VIRMA (BioGRID) [PMID 29507755]; VMA21 (BioGRID) [PMID 20360068, 26496610]; ZBTB2 (BioGRID) [PMID 33301849]; ZNF330 (BioGRID) [PMID 34079125]; ZRANB1 (BioGRID) [PMID 35944360].
INCENP is affected by zinc(2+) (IntAct) [PMID 14681455, 23175282].
INCENP is in a complex with AURKA (CORUM) [PMID 27332895]; AURKB (IntAct/CORUM) [PMID 12925766, 14681455, 16571674, 16764853, 17099693, 23175282 and 1 more]; BIRC5 (IntAct/CORUM) [PMID 12925766, 14681455, 16571674, 16764853, 17099693, 23175282]; CDCA8 (IntAct/CORUM) [PMID 14681455, 16571674, 17099693, 23175282]; EVI5 (CORUM) [PMID 16764853].